Transcription factor: E2F3 (AT2G36010)
Species: Arabidopsis thaliana
Database: AGRIS AtRegNet

DAP-seq targets, PMID 27203113 (1290):
AT3G58630, AT5G51610, AT5G52540, AT1G79260, AT3G23020, AT2G15318, AT5G05320, AT4G03230, PPa4, SCRL12, AT2G39210, AT2G19200, AT1G67580, RNL, bZIP42, IPT5, DGAT2, AT5G38370, THI2.2, AT3G08960, AT5G41300, AT4G20230, AT3G13180, AT5G27705, AT1G33610,
AT5G59690, AT1G66345, AT4G17740, AT5G27920, MSRB9, DPE1, EMB1968, IGMT1, AT4G02400, AT4G39345, AT1G77890, AT1G25300, AT2G37670, LACS3, HCF244, PFS2, AT1G79510, WAVH2, AT5G07640, RALFL8, AT4G14345, AT4G09313, PEPR2, UGT73C2, AT5G46040,
FBX2, AT5G24880, SPCH, CAF1, LON2, CPN20, AT3G61170, SHH2, AT2G28870, AT5G50500, APX2, PEX5, BAM1, AT3G14800, CIPK13, MAPKKK19, UMAMIT32, RABC2A, AT2G13890, REV3, AT5G44375, AT3G12835, AT5G40880, AT1G61790, AT4G39780,
AT5G42785, AT1G23850, AT1G49100, BRCA1, GolS5, PUB49, AT1G14130, ROXY2, AT5G04810, AT2G45780, AT3G46500, AT5G31804, AT3G22421, AT4G29020, VHP2;2, AT2G26790, UBP26, RUP2, AT5G40090, IAR3, GATA15, AT4G26120, TET10, PHOT1, AT5G64820,
AT2G07808, AT2G45910, AT1G56190, AT2G32190, AT1G48770, CYP71A16, LBA1, AT5G14160, AT1G73600, PRA1.B5, AT3G33058, AT2G38090, AT4G35320, AT1G08170, AT3G57020, RMI1, NRS/ER, AT5G14440, AT1G03220, AT3G58540, AT4G17020, AT3G19045, SLAH3, RMF, ARP,
IPT8, AT3G15110, AT3G20900, CRK30, AT5G30495, PP2-A1, AT5G21110, RTFL21, AT1G50580, AT3G48205, RNR1, AT2G26520, CRY2, LCR40, CYCD4;1, AT3G29140, AT1G29160, ATSAC1B, AT3G44640, AT4G06616, AT4G29000, AT3G19340, AT1G24145, PEX11C, MSI2,
CYCA3;4, AT1G26130, AT1G68552, NSP2, KT5, AT5G04090, MAN2, AT2G43375, FHY1, AT1G67020, AT2G28490, DAC, AT1G80230, AT1G67328, ORC3, AT2G37870, AT5G22070, AT4G18501, AT4G33290, GATA16, AT1G36060, RKF3, VIN3, AT5G62998, AT3G13700,
AT5G02460, AT4G29640, AT1G18130, AT5G20045, AT3G09310, AT2G07765, AT5G18710, AT2G15910, RL3, GH9B16, AT5G46105, AT1G30820, AT5G53240, AT1G77855, AT1G19060, TPR15, AT5G07710, AT5G02920, AT1G32970, AT5G24206, AT2G12408, AT3G41768, AT5G25030, OEP16-1, CYCA3;2,
AT5G47170, AT3G07830, AT2G27980, UCL1, BIG, CYP76C2, AT2G37370, ASY3, AT3G20360, LTL1, AT3G45550, AT5G06770, AT1G21323, AT3G07568, AT1G61740, AT1G51410, PUB12, AT1G04910, AT4G04293, TBL1, AT5G44090, AT2G27260, AT5G14560, MKK7, AT1G70740,
PRMT4A, EMB2786, UBC25, AT2G22460, AT1G26140, AT5G07380, SCRL15, AT4G38825, AT2G43890, AT2G40765, PGM2, SETH3, FLA20, AT4G13130, AT3G50550, SUFE2, AT5G46650, FLS4, AT5G66940, LAC12, ATJ6, AT3G05990, IM, NFXL2, AT3G11860,
AT1G72950, AT5G54240, NUC, TKI1, AT5G48320, AT5G60280, AT4G35120, PCK2, GGPS2, AT2G46060, GLA1, AT5G14850, CRS1, CKX7, NUB, AT1G19840, AT4G09965, AT2G25910, XT1, AT5G22794, AT5G50060, AT3G15610, OTP84, AT3G21970, LBD4,
AT3G57380, AT1G21680, AT2G31271, BOP1, AT1G22080, TIC, AT1G27170, AT5G44040, AT4G13710, AT3G51200, GSL09, AT5G07770, AT2G16200, AT1G02650, AT3G13680, TOM22-I, AT1G19330, MSH6, AT3G32130, AT1G77840, AT5G36270, RD28, AT1G03890, AT2G38380, IREG2,
AT1G09750, AT1G15920, RPA70B, AT1G11550, AT3G60200, AT1G17330, AT2G24615, PIP1;4, AT1G35120, AT1G32660, PP2A-3, AT5G02930, AT1G79420, MORF9, AT1G06560, BIP3, AT4G32700, ERF4, AT4G27790, AT3G08630, AT5G52500, CAT9, CAT2, AT1G69160, bZIP52,
UGT76C2, AT3G11673, PDS3, RUS3, AUG2, AT4G38200, FT, ARAD1, KOM, PHYA, AT3G18500, AT3G32040, NAC049, ACT7, AT2G03980, AT5G15030, EIN2, AT3G51632, GH9B6, XIC, FRB1, AT3G20760, CRF10, Tic62, MUG1,
GDU2, FLS6, AT2G28671, REV, UNE1, AT3G21465, AT4G24880, AT3G53840, PMEI1, AT1G35420, AT3G13120, AT5G07600, AT5G55650, UNE2, ATL8, 4CL1, MAD1, AT4G01380, AT2G32630, LCR44, AT1G76120, AT5G37450, AT1G16825, AT3G14452, AT3G30709,
FRS8, AT3G01325, AT2G31240, AT3G60780, AT2G01008, AT4G26980, AT3G07230, AT1G20100, AT1G61600, SLOMO, AT3G23740, AT3G17130, AT3G22490, AT4G29950, AT4G10490, AT1G15825, AT5G27238, AT1G43835, TPK2, PCB2, FH19, AT2G29060, AT4G23530, AT5G65100, AT5G11680,
AT2G30695, AT4G34150, AT2G30650, AT5G14030, AT3G25270, OMTF3, AOP2, AT1G75000, HMGB5, AT1G05020, SK20, DUT1, EMB2744, AT3G46860, AT3G29970, AT3G45740, AT2G11010, FLS1, ASG4, AT4G22120, AT1G80325, NOL, DEL3, AT3G51560, AT3G15220,
ABCA1, NPR3, AT5G17250, SKP1, AT3G15115, AT1G30540, AT5G40470, RAPTOR2, PCNA2, YCF37, ACR7, AT1G19110, AT5G19950, GLR1.3, GH3.9, ISI1, AT1G49440, BRG3, ACO2, AT5G64501, AT2G42975, sks7, SKOR, MSH4, SOBER1,
ARF20, TMAC2, MTHFR1, MAF5, ty2, AT2G01023, AT5G18590, AT5G39110, AT3G14740, RLK, AT5G28845, RLK4, AT3G26110, UCN, AT1G16000, GBF2, OSB3, AT3G61100, AT3G47050, AT3G06520, AT1G69280, FLA16, HPL1, AMT1;3, PIP2B,
AT1G33785, WRKY17, sks3, GRXS13, AT4G33310, ATG8G, AT3G58940, RHF2A, DPL1, MCM2, FdC1, FAB1, AT1G13460, ACT12, ACR8, AT4G09890, ERH3, VIM1, CER4, DAN1, AT1G54200, NAC014, AT5G11290, FAF2, CKX6,
AT3G54390, WRKY53, AT5G45530, AT1G18280, AT4G25980, AT1G11710, SAMBA, AT1G65120, AT1G21050, PROPEP4, LLG1, CEL5, AT1G05780, AT2G38350, AT2G26380, AT3G28958, AT2G17787, AT3G31023, GCN2, BRG2, AT2G21670, AT3G01850, PHT1;8, AT5G54700, AT5G64540,
AT5G67540, SUT4, AT4G16475, AT1G75150, ANAC087, NAC020, AT2G40640, AT4G01290, AT1G03720, AT5G04235, AT3G48490, AT4G06752, AT2G20613, AT3G16565, AT3G41979, KNAT4, SCPL9, AT5G11940, RECQSIM, AT5G02870, AT2G34820, AT2G33655, FP3, TSF, XT2,
ATR1, AT1G48980, OFP6, AT1G47530, AT2G22790, AT1G58320, ALA1, AT3G02910, UGT85A7, AT3G28925, AT5G55690, AT4G35360, NEDD1, AT1G31093, AT1G50730, AT5G49170, AT5G22090, AT2G17920, AT4G26210, MIR447c, AT3G11325, AT1G63950, CRK7, AT3G05155, LIG6,
AT3G17998, TBL11, AT1G11700, AT3G48640, DPB2, CYP76C4, RLP30, AT1G47320, AT3G30780, AT4G04255, AT5G05330, AT5G03495, AT3G50130, AT2G18162, MIR390a, AT3G20490, AT1G61750, AT4G19970, AT1G04660, VLN1, AT4G12820, AT3G28985, CYP94D1, AT2G24693, SPD1,
PnsL3, AT5G24460, RBR1, PPa1, EMB175, AT3G61020, AT1G71460, IQD22, AT3G45470, BT1, AT4G28310, TBP1, AT4G25920, AT2G01020, VEP1, SEOa, GSL11, AT2G38630, AT2G14910, MC2, ABCA7, AT1G15175, 4CL3, AT5G41390, AT5G65360,
ATXR6, AT5G49700, CAF1a, AT4G34950, AT4G23500, AT2G46250, AT2G12557, SCAMP4, GSK1, AT4G29590, AT2G27240, AT1G34320, AT5G24340, MIF3, AT4G05510, AT4G30780, AT1G24310, ARC5, LEC2, AT1G41850, AT5G40710, AT2G44580, AT3G58165, NF-YA1, AT4G12160,
CDS5, TIP3;1, AT3G58580, AT2G32750, AT3G06340, NF-YC8, AT3G27110, YSL5, AT3G56420, AT4G14120, PME2, AT3G07030, AT5G20560, PDF2, AT1G23500, AT1G68390, MCM8, AT5G22490, AT2G47210, AT3G05685, AT3G09750, AGL67, AT2G33760, MSRB6, AT1G53780,
FTA, AT5G39240, AT2G30550, NDC1, AT1G69590, AT3G26990, AT1G25420, AT1G73885, AT1G31760, AT1G10747, RGP4, AT4G23860, AT4G03130, DCL3, AT4G18950, AT5G60170, AT1G08800, AT2G20110, TH7, AT1G61420, AT2G45610, AT5G50335, AT3G12170, ICU2, AT4G02900,
AT2G14245, SBH2, AT1G23590, AT5G66330, AT5G20660, AT3G32310, AT1G02060, AT5G07900, AT4G18060, AT2G15260, TTN1, AT2G43480, AT3G45430, AT3G60590, AT5G31821, AT2G06235, AT1G44050, AT3G22290, AT5G01715, AT1G04780, AT2G01010, AT1G13410, ENODL2, AT1G79570, AT3G28840,
PDE340, AT2G04925, AT4G35940, AT3G59850, WRKY66, AT5G65290, AT3G26580, RLP19, AT1G21525, PLA-I{gamma}1, AT2G35360, AT5G14240, AT5G15040, AT1G29600, ABCG41, PR1, MCM5, AT5G27889, AT3G54790, AT1G32730, MLP329, AT5G38220, SGB1, AT5G56369, RAD5,
P5CS1, AT3G07910, GSTU19, TIFY8, FBS4, AT3G45560, AT1G78922, AT1G12423, AT3G52210, AT3G25060, COR314-TM2, AT1G20370, AT4G09987, AT3G06778, AT3G52100, BST1, KUP6, AT3G13980, AT5G64710, AT1G55915, AT3G48980, AT5G46295, SCL8, AT1G33743, AT3G06770,
AT4G23030, AT4G13110, AT4G35380, CDKB1;2, AT4G37445, EXPA6, AT1G20500, XPL1, CAMBP25, WNK3, MOT2, HMGB6, AT1G78910, AT3G45110, AT5G49500, AT3G30380, AT3G09550, AT1G14580, AT1G53801, TIM10, AT3G58610, PXN, AT5G06540, AT1G77800, AT4G28990,
HMA1, PD1, CTF7, AT5G58330, NRT2.6, PUP19, AT3G44805, AT1G61260, AT5G57391, AT4G20325, AT5G59395, AT5G28235, PLP8, AT4G06535, AT3G33055, AT3G57930, AT1G16445, FAS2, AT1G55000, CXE20, SNAP30, PAR1, CSN6B, sks8, EXP3,
AT1G30780, AT3G28010, AT5G21070, AT1G29660, AT2G21680, ERO2, BCCP2, AT1G33100, AT1G17255, AT3G23270, MFDX2, AT5G53050, AT3G10760, AT1G31540, HCF243, AT2G22530, bZIP48, LIG1, AT5G53540, AT5G19270, TCX2, HRS1, KCS19, MSS3, AT5G38780,
bZIP2, AT3G58950, iqd21, RFC3, AT1G62120, AT5G60250, CAX9, AT2G43160, AT5G63550, GRP20, AT5G37760, AT2G44730, AT2G45940, CYP71B27, AT1G23230, TBL26, AT5G05350, AT3G20800, AT1G71490, AT5G06570, RBL13, PS2, AT5G41800, AT4G29420, AT5G41190,
AT4G30030, SARK, AT2G34370, CMT3, AT5G43530, DRS1, AT5G42960, AT3G10880, NUDT9, CCMH, AT4G39290, AT3G16190, GLR5, AT5G20870, PHT1;5, ICK3, AT4G23490, AT5G33355, AST56, RCI2B, KIS, RRTF1, AT1G49230, AT1G69090, AT4G02055,
AT4G34555, AT2G41970, ILL6, AT3G54410, AT1G01130, AT5G59662, ALY3, MCM3, AT3G44940, CYP77A9, KCS15, CSLG1, AT1G63290, CYCD1;1, ALB3, AT1G74910, AT4G17960, AT2G43730, AT5G40460, GH9B1, ATMAP4K ALPHA1, WOX11, AT3G09060, AT5G23820, AVA-P4,
NAC105, AT2G21580, TPLATE, ASY1, HCF173, MEE51, AT3G62060, AT2G41391, NF-YB6, AT5G28894, AT1G10390, COBL8, AT2G44581, AT4G39760, AT1G74470, AT1G69990, SADHU9-1, SUS2, AMT1;2, AT2G25370, AT1G05950, AT3G28880, GAMMA-TIP, TRM23, AT2G04420,
CYP78A9, AT4G03460, AT1G10652, AT4G02940, UBP27, AT3G49055, AT5G07790, PUB26, AT4G02655, PFA-DSP4, AT2G28315, AT3G18777, EMB3143, AT5G08750, AT1G04645, SIR, SEP1, AT4G02100, AT3G05340, AT4G19510, AT5G50150, AT3G28580, SLD5, AT3G32930, LUP1,
DEL1, AT1G06990, AT1G58122, CYP712A2, DUF6, AT4G33170, AT3G06480, AT3G45755, AT5G67200, AtIPCS1, AT5G41670, ATK4, AT4G06700, AT4G15070, AT5G41310, AT2G20350, AT2G44940, AT5G48370, AT1G52650, AT1G11320, AT3G58720, AT5G50130, AT3G03010, CYP96A13, AT4G29580,
AT1G16660, AT4G15715, GolS7, AT5G66290, ALY1, FBA5, AT4G18255, BGLU46, AT5G11310, NHX2, AT3G46720, AT2G17705, AT1G09400, WRKY41, CHX6B, AT1G63060, AT3G11210, TIP5;1, AT2G15730, AT3G50040, AT1G09010, AT1G55525, P5CS2, AT1G20720, PAP2,
CTF2A, AT3G47965, AT3G27290, AT1G10690, LPAT2, CER7, AT4G19180, AT1G34110, AT5G66770, AT1G58120, AT4G34400, BZO2H1, UGT73B1, AT5G10390, AT3G01705, OPT4, AT4G19580, AT1G23560, PLL3, PRA1.G2, AGO5, AT2G20250, AT5G23930, AT3G60340, NCLPP7,
MSH7, GATA10, AT2G14200, REF6, PSF1, ML1, AT4G06494, AT3G52630, STP1, AT2G24645, AT1G27590, AT3G21352, AT5G16100, AT2G08986, LPD1, AT1G11740, emb1427, AT1G64650, AT5G05800, NMT2, PGSIP5, ML2, CPFTSY, AT3G23420, Mik,
PRA7, AT1G64065, AT1G44010, AT1G12100, EDS5, NSN1, BSU1, Cpn60beta2, TT10, AT1G59950, CDT1A, AT2G16530, MYB53, AT3G16120, AT3G29800, AT1G42470, AT1G79770, NAKR2, RAD4, CYP96A15, AT3G21475, CLE43, AT3G42646, EXPA24, AT4G16240,
IQD28, RNS3, WAVH1, AT1G10100, AT1G35480, AT4G35910, AT3G44950, AT1G48400, LURE1.3, AT1G49220, AT2G35658, STN8, PMS1, AT3G50520, AT4G17680, AT5G60030, CYCD3;3, AT3G42660, AT1G26540, EMB975, AT1G76380, EMB2247, GSL04, PIN3, AT2G26370,
GC1, AT3G21351, AT2G15042, XBAT33, AT3G27630, MMT, AT2G37220, AT1G03910, AT5G65535, AT1G53710, AT5G48412, AT3G59830, AT5G39493, XDH1, emb2746, AT3G02242, AVP1, AT1G75870, MIR398b, AT2G15020, AP4.3A, PAB5, RIN3, AT5G05200, AT2G43700,
RAD51C, CRF4, ZIFL2, AT5G07152, AT5G24190, AT2G33205, HVA22J, AT4G01930, AT5G18740, IRX3, AT2G19880, AT4G08145, RLP9, AT2G03250, PLA-I{beta]2, AT3G09915, AT2G40920, HAM2, AT1G14960, AT1G68360, AT4G38350, CYCA3;1, ECS1, AT4G38215, AT1G30680,
ASML2, AT1G69420, PIP2A, AT4G20790, AT2G40270, AT2G46580, GSL1, AT1G35570, AT1G55928, AT3G57740, HB-12, AT3G11690, AT5G34847, AT5G45973, AT3G12320, BT2, AT1G73940, AT2G22241, AT1G72250, AT2G15340, AT1G20240, PTAC2, AT5G11500, AT4G29400, AT2G24748,
AT1G51610, GTE2, p24delta5, AT2G07490, PHR1, AT3G07565, AT2G45820, AT5G58150, KNAT5, CPN10, AT5G19720, AT5G10235, AT3G21140, AT1G08940, AT4G35530, AT2G16420, AT4G36230, AT1G25400, AT2G46360, CB5-E, NHX5, HMG1, AT5G12980, UGT76C1, AT2G43865,
AT3G46340, HTA9, AT2G18370, AT4G21705, DEG5, CLE5, AT5G22930, XIH, AT2G38695, AT2G28970, CYP705A28, GA2OX7, AT4G22020, AT3G60960, AT4G38890, ABCG39, AT1G19650, BME3, AT1G61353, CEL3, PP2A, AT3G06950, CALS5, AT2G32000, UCNL,
WRKY71, AT5G35860, DGK7, AT2G07486, AT2G47844, AT3G45620, AT5G10340, ABR1, DRG1, UGT75B1, SULTR1;1, YLS9, AT5G12410, CHX26, AT1G07119, FAR1, AT1G10585, NF-YC13, FOLT1, FAS1, AT3G60480, ABCG7, AT3G47010, AT5G06550, AT5G60150,
MAKR1, AT1G19210, TBL28, TSO2, AT4G29120, TIR1, AT3G52490, NRPD7, AT5G43830, AT1G80245, KT2/3, CYP71B32, MCM4, ACDO1, TRH1
